Organism: Pseudomonas aeruginosa PAO1
Source: Gene Ontology annotations
Aspect: molecular function
Evidence codes: IEA electronic annotation

Genes annotated directly (1):
- thyA (thymidylate synthase): enables, IEA

Further genes annotated to more specific terms (109):
PA3806, rlmD, PA5019, PA3388, PA5459, arnA, argF, pilK, pvdF, PA5071, PA0419, PA2564, PA4422, PA3680, purH, pilD, PA1200, glyA1, PA2650, PA3817, PA4800, PA4936, PA0354, PA3048, PA1598,
ksgA, arcB, PA2034, PA3840, rrmA, PA4178, PA5457, PA0547, PA4420, ogt, metH, ada, PA3596, pcm, cobI, PA5127, trmA, metE, PA2679, PA0510, PA1402, ubiG, cobM, fmt, PA3348,
PA1407, PA2179, cysG, cbiD, phzM, PA1860, gcvT2, PA4790, purT, cobL, PA2454, PA1563, hemK, PA0389, tpm, bdlA, PA1839, PA3119, PA0774, PA3456, prmA, PA2088, PA0017, PA2036, PA0775,
PA4004, PA1088, glyA3, accD, PA0503, PA2735, rsmG, PA4379, PA1814, PA4009, cobA, trmD, PA3882, cobJ, PA0558, glyA2, PA4617, PA4627, PA1678, PA5115, PA0370, wspC, PA0175, PA5546, accA,
purN, pyrB, ubiE, ftsJ, panB2, trmB, pmtA, PA1930, gcvT

GO term: transferase activity, transferring one-carbon groups
Catalysis of the transfer of a one-carbon group from one compound (donor) to another (acceptor).
Identifier: GO:0016741
Parent terms: is a transferase activity
Child terms with annotated genes: methyltransferase activity (92); hydroxymethyl-, formyl- and related transferase activity (13); carboxyl- or carbamoyltransferase activity (6)
